ILKAP
Homo sapiens, miEAA, miRTarBase mature

microRNAs (2):
hsa-let-7a-5p hsa-miR-744-5p
